# late endosome to vacuole transport via multivesicular body sorting pathway (GO:0032511)

Organism: Saccharomyces cerevisiae
Source: YeastEnrichr library GO Biological Process 2018
Set type: genes annotated to a Gene Ontology biological process

Genes (43):
- VPS68 (Vps68p)
- COS5 (Cos5p)
- VPS4 (AAA family ATPase VPS4)
- COS8 (Cos8p)
- GGA1 (ubiquitin-binding protein)
- ELO3 (fatty acid elongase ELO3)
- SEC27 (coatomer subunit beta')
- COS9 (Cos9p)
- ENT3 (Ent3p)
- COS10 (Cos10p)
- COS6 (Cos6p)
- VPS28 (ESCRT-I subunit protein VPS28)
- COS1 (Cos1p)
- IST1 (Ist1p)
- GGA2 (phosphatidylinositol 4-phosphate-binding protein)
- VPS21 (Rab family GTPase VPS21)
- RSP5 (NEDD4 family E3 ubiquitin-protein ligase)
- ENT5 (Ent5p)
- VTA1 (Vta1p)
- VPS55 (Vps55p)
- PKH1 (serine/threonine protein kinase PKH1)
- BRO1 (Bro1p)
- YPT52 (Rab family GTPase YPT52)
- PKH2 (serine/threonine protein kinase PKH2)
- ELO2 (fatty acid elongase ELO2)
- VPS25 (ESCRT-II subunit protein VPS25)
- COS4 (Cos4p)
- VPS9 (guanine nucleotide exchange factor VPS9)
- VPS8 (CORVET complex membrane-binding subunit VPS8)
- COS2 (Cos2p)
- DID2 (Did2p)
- COS7 (Cos7p)
- COS12 (Cos12p)
- EAR1 (Ear1p)
- TRE2 (putative zinc metalloprotease)
- COS3 (Cos3p)
- SEC28 (coatomer subunit epsilon)
- TRE1 (Tre1p)
- SSH4 (Ssh4p)
- MUK1 (guanine nucleotide exchange factor MUK1)
- VPS60 (Vps60p)
- VPS36 (ESCRT-II subunit protein VPS36)
- SNF8 (ESCRT-II subunit protein SNF8)
